Organism: Homo sapiens
Source: ChEA3 tissue library, retina
Content: genes co-expressed with the factor in samples of this tissue

Co-expressed genes (300):
TENT2, FCHO2, SMC5, ETAA1, ZDHHC20, CRIPT, SKIL, FHIP2A, TASOR, REST, PPP4R2, ARL5A, MOB1B, RB1CC1, WDR36, TNKS2, MIER1, KLHL20, POLK, SLC30A6, PRPF18, WASHC4, NECTIN3, ERGIC2, TMEM181,
DNAJC13, PDS5A, ZMYM1, CSNK1G3, TEAD1, GLUD1P3, BLZF1, QKI, MTMR6, LINC03124, MRPL19, RASA1, SACS, AGFG1, SLF2, NUFIP1, RPE, PRPF40A, PPP3CA, GNRH1, DCUN1D1, BIRC2, SNX16, PUS10, RP11-598P20.3,
PPIL4, BMP2K, NSUN3, RC3H2, RBM7, SMIM15, FAM204A, C4orf46, MMP16, BMPR1A, PEX13, ANKIB1, SEC14L1P1, PKD2, MRPS31P4, HSPD1P11, MTDH, SFR1, EEA1, DENND1B, MEMO1, GOPC, WDR11, CCNH, ZBTB1,
IL7, ITGA4, ALG10, CARNMT1, MOB1A, ADAM17, SLC25A46, CCDC50, OTUD6B, SKIC3, C5orf24, CEP57L1, LRRC58, SPOPL, ASF1A, AC093724.2, RDX, BBS10, ZNF148, G3BP1, CALM2P2, NBN, EXOC5, DCUN1D4, STYX,
DORIP1, CHUK, GNPDA2, CASP6, TMA16, RP11-80H18.3, BROX, YME1L1, PKN2, TAS2R14, SP3, RMDN2, KRIT1, TRMT10A, FBXO30, CCDC18, CAAP1, DNAJC25-GNG10, UBA6, KRR1, ELL2, TMEM263, SPDL1, EDEM3, C3orf38,
SREK1IP1, PRKCI, CRYZP1, ZKSCAN8P1, EEF1AKMT2, HNRNPLL, OSBPL8, TP53INP1, RIF1, ZNF655, ADAMTS6, RP11-611O2.3, FGFR1OP2, TBL1XR1, CLCC1, TRAF6, ELOCP19, TRIM59, PHF20L1, NHLRC2, CDK6, SIKE1, PTPRK, RAD23B, RPS4XP16,
ATG5, PJVK, NAP1L1, PCNPP1, SUGT1P1, AGPS, CIBAR1, RAB33B, FAR1, CACUL1, VPS13A, CFAP97, PRPS1P2, DYRK2, SH3GLB1, ANKRD18EP, CEP85L, SDAD1, AGPAT5, RARB, TRMT1L, ARMC1, DCAF16, ZNF654, APAF1,
SPRED1, TMX2P1, IRF2BP2, AFF4, TBC1D19, SNX13, TMPO, PIGCP1, DENND6A, BCL10, ETNK1, ATP23, FUT4, TFAM, RP3-382I10.7, UBE2D1, EXOSC3, SCYL2, RP11-488L18.4, TUT7, TNPO1, IBTK, NUP54, PANX1, ZBTB41,
CTD-2313N18.7, METTL14, NEMP2, GUF1, ZBED6, SAP30, AP4E1, OR7E13P, PHB1P9, RAB11FIP2, FBXW2, CWC27, DCK, ABCA11P, PGM3, RP11-290L1.4, RP11-278C7.1, POC1B-GALNT4, SH3D19, MAP4K5, ZNF718, ABCB10, ARFIP1, ELL2P1, TOPORS,
SPATA9, TBC1D23, RP11-344N10.4, TGS1, LRRC40, PCGF6, STAG1, RP11-589M4.4, MOB4, NPHP3, FAM149B1, RP11-631M6.2, SLC35F5, IFT74, MARCHF7, CTAGE7P, DOCK1, POLR2D, MFN1, RP11-366M4.11, PPWD1, SYNCRIP, TSN, MASTL, NUDT13,
DPY19L4, CAND1, MYBL1, ZC3H12C, RP11-317B17.4, RPAP3, KRAS, SHLD3, RBM27, RP11-144H23.2, RFXAP, MED23, LSM6, AC092835.2, PCDHB12, DNAAF10, SASS6, SEPSECS, WEE1, TPR, GPR135, AC092798.2, PCDHGB9P, NSMAF, PCDHGB8P,
PP2D1, GTF3C4, RP11-537E18.1, CNTLN, IPO11, SAR1A, DYRK3, RP11-458D21.5, AMD1P3, SERP1, TRUB1, MISFA, RP11-674I16.2, RAPGEF6, ERBIN, RP11-553D4.2, RIMKLBP2, TFB1M, KIAA1586, CDC50A, AGAP5, SPDYA, TMEM256P2, RP11-14I17.1, PDCD6IP

Transcription factor: SMAD5 (SMAD family member 5)
